# SELINEXOR

Organism: Homo sapiens
Source: Probes & Drugs

Targets (8):
- PTGS1 (prostaglandin-endoperoxide synthase 1): biochemical pActivity 6.04
- XPO1 (exportin 1): inhibitor; covalent
- PDE4D (phosphodiesterase 4D): biochemical pActivity 4.72
- HRH1 (histamine receptor H1): biochemical pActivity 4.58
- SLC29A1 (solute carrier family 29 member 1 (Augustine blood group)): biochemical pActivity 4.68
- PTGS2 (prostaglandin-endoperoxide synthase 2): biochemical pActivity 7.21
- ESR1 (estrogen receptor 1): biochemical pActivity 4.61
- HTR1A (5-hydroxytryptamine receptor 1A): cellular pActivity 4.85
